# tbc1d3

Organism: Homo sapiens
Source: Harmonizome dataset GeneRIF Biological Term Annotations
Set type: biological term
Association: gene-biological term associations from literature-supported statements describing functions of genes
Measurement: association by literature curation

TBC1 domain family, member 3.  (NCBI Entrez Gene Database, 729873)

Genes (8):
- EGFR (epidermal growth factor receptor)
- TBC1D3 (TBC1 domain family member 3)
- RPS6KB1 (ribosomal protein S6 kinase B1)
- FBXW8 (F-box and WD repeat domain containing 8)
- CUL7 (cullin 7)
- TBC1D3F (TBC1 domain family member 3F)
- IRS1 (insulin receptor substrate 1)
- TBC1D3C (TBC1 domain family member 3C)
